Organism: Candida tropicalis MYA-3404
Source: Gene Ontology annotations
Aspect: molecular function
Evidence codes: IEA electronic annotation

Genes annotated directly: enables, IEA (6):
ARO10, CTRG_02361, ILV2, KGD1, PDC11, PDC12

GO term: thiamine pyrophosphate binding
Binding to thiamine pyrophosphate, the diphosphoric ester of thiamine. Acts as a coenzyme of several (de)carboxylases, transketolases, and alpha-oxoacid dehydrogenases.
Identifier: GO:0030976
Synonyms: aneurine pyrophosphate binding; cocarboxylase binding; diphosphothiamin binding; thiamin pyrophosphate binding; TPP binding
Parent terms: is a vitamin binding; is a anion binding; is a cation binding; is a quaternary ammonium group binding; is a heterocyclic compound binding; is a sulfur compound binding
